Organism: Homo sapiens
Source: Harmonizome dataset Reactome Pathways
Set type: pathway
Association: protein-pathway associations from curated pathways
Measurement: association by literature curation

Genes (32):
TYK2, NRAS, RAF1, YWHAB, IL6ST, JAK1, ERBB2, EGF, SHC1, MAPK1, GRB2, SOS1, IL6, EREG, NRG2, EGFR, MAPK3, NRG4, NRG3, PTPN11, HRAS, NRG1, ERBB3, MAP2K2, KRAS,
CDK1, ERBB4, BTC, IL6R, JAK2, MAP2K1, HBEGF

Gene list: SHC1 events in ERBB2 signaling
Link: http://www.reactome.org/PathwayBrowser/#/R-HSA-1250196
